gastrointestinal system disease
Danio rerio, Alliance of Genome Resources disease annotations

A disease of anatomical entity that is located in the gastrointestinal tract.

Identifier: DOID:77
Synonyms: alimentary system disease; Cholera Infantum; digestive system disease; digestive system diseases; digestive system disorder; Functional Gastrointestinal Disorder
Parent terms: is a disease of anatomical entity
Child terms with annotated genes: autoimmune disease of gastrointestinal tract (196); diarrhea (40); gastroenteritis (343); pancreas disease (825); hepatobiliary disease (1515); mouth disease (622); intestinal disease (1281); appendix disease (3); esophageal disease (298); stomach disease (456); Gastrointestinal Motility Disorders (24); Digestive System Abnormalities (136); Digestive System Neoplasms (1514); Peritoneal Diseases (26); Gastrointestinal Neoplasms (1381); Digestive System Fistula (17); Gastrointestinal defects and immunodeficiency syndrome (1)
Further genes annotated only to more specific terms: 2771
Evidence codes: IEA electronic annotation

Associated genes (61):
- apc (APC regulator of WNT signaling pathway): implicated via orthology, IEA based on APC (Hsa)
- bmp4 (bone morphogenetic protein 4): marker via orthology, IEA based on BMP4 (Hsa); IEA based on Bmp4 (Rno)
- ccn2a (cellular communication network factor 2a): marker via orthology, IEA based on Ccn2 (Rno)
- cd44a (CD44 molecule (IN blood group) a): marker via orthology, IEA based on CD44 (Hsa)
- cd44b (CD44 molecule (IN blood group) b): marker via orthology, IEA based on CD44 (Hsa)
- cfd (complement factor D (adipsin)): marker via orthology, IEA based on Cfd (Rno)
- cftr (CF transmembrane conductance regulator): implicated via orthology, IEA based on CFTR (Hsa)
- cxcr4a (C-X-C motif chemokine receptor 4a): implicated via orthology, IEA based on CXCR4 (Hsa)
- cxcr4b (C-X-C motif chemokine receptor 4b): implicated via orthology, IEA based on CXCR4 (Hsa)
- cyp1a (cytochrome P450, family 1, subfamily A): implicated via orthology, IEA based on CYP1A1 (Hsa)
- cyp2y3 (cytochrome P450, family 2, subfamily Y, polypeptide 3): implicated via orthology, IEA based on CYP2C19 (Hsa)
- dnmt1 (DNA methyltransferase 1): marker via orthology, IEA based on Dnmt1 (Rno)
- edn1 (endothelin 1): marker via orthology, IEA based on Edn1 (Rno)
- ephb2a (eph receptor B2a): marker via orthology, IEA based on Ephb2 (Rno)
- ercc1 (ERCC excision repair 1, endonuclease non-catalytic subunit): marker via orthology, IEA based on ERCC1 (Hsa)
- ern2 (endoplasmic reticulum to nucleus signaling 2): implicated via orthology, IEA based on Ern1 (Rno)
- f3a (coagulation factor III, tissue factor a): marker via orthology, IEA based on F3 (Rno)
- f5 (coagulation factor V): marker via orthology, IEA based on F5 (Rno)
- fgfr2 (fibroblast growth factor receptor 2): marker via orthology, IEA based on Fgfr2 (Rno)
- gdnfa (glial cell derived neurotrophic factor a): marker via orthology, IEA based on Gdnf (Rno)
- gdnfb (glial cell derived neurotrophic factor b): marker via orthology, IEA based on Gdnf (Rno)
- gli2a (GLI family zinc finger 2a): marker via orthology, IEA based on GLI2 (Hsa), Gli2 (Rno)
- gli2b (GLI family zinc finger 2b): marker via orthology, IEA based on GLI2 (Hsa), Gli2 (Rno)
- gli3 (GLI family zinc finger 3): marker via orthology, IEA based on Gli3 (Rno)
- hdac8 (histone deacetylase 8): marker via orthology, IEA based on HDAC8 (Hsa)
- hes1 (hes family bHLH transcription factor 1): marker via orthology, IEA based on Hes1 (Rno)
- hoxa13a (homeobox A13a): marker via orthology, IEA based on Hoxa13 (Rno)
- hoxa13b (homeobox A13b): marker via orthology, IEA based on Hoxa13 (Rno)
- hoxd13a (homeobox D13a): marker via orthology, IEA based on Hoxd13 (Rno)
- igf2a (insulin like growth factor 2a): marker via orthology, IEA based on IGF2 (Hsa)
- igf2b (insulin like growth factor 2b): marker via orthology, IEA based on IGF2 (Hsa)
- kita (KIT proto-oncogene, receptor tyrosine kinase a): implicated via orthology, IEA based on KIT (Hsa)
- kitb (KIT proto-oncogene, receptor tyrosine kinase b): implicated via orthology, IEA based on KIT (Hsa)
- mecp2 (methyl CpG binding protein 2): implicated via orthology, IEA based on MECP2 (Hsa)
- msh3 (mutS homolog 3 (E. coli)): implicated via orthology, IEA based on MSH3 (Hsa)
- msh6 (mutS homolog 6 (E. coli)): implicated via orthology, IEA based on MSH6 (Hsa)
- notch1b (notch receptor 1b): implicated via orthology, IEA based on Notch1 (Rno)
- pla2g4aa (phospholipase A2, group IVAa (cytosolic, calcium-dependent)): implicated via orthology, IEA based on PLA2G4A (Hsa)
- pla2g4ab (phospholipase A2, group IVAb (cytosolic, calcium-dependent)): implicated via orthology, IEA based on PLA2G4A (Hsa)
- runx3 (RUNX family transcription factor 3): implicated via orthology, IEA based on RUNX3 (Hsa)
- serpinc1 (serpin peptidase inhibitor, clade C (antithrombin), member 1): implicated via orthology, IEA based on SERPINC1 (Hsa)
- serpine1 (serpin peptidase inhibitor, clade E (nexin, plasminogen activator inhibitor type 1), member 1): marker via orthology, IEA based on SERPINE1 (Hsa)
- serpinh1a (serpin peptidase inhibitor, clade H (heat shock protein 47), member 1a): implicated via orthology, IEA based on Serpinh1 (Rno) | marker via orthology, IEA based on Serpinh1 (Rno)
- serpinh1b (serpin peptidase inhibitor, clade H (heat shock protein 47), member 1b): marker via orthology, IEA based on Serpinh1 (Rno) | implicated via orthology, IEA based on Serpinh1 (Rno)
- shha (sonic hedgehog signaling molecule a): marker via orthology, IEA based on Shh (Rno); IEA based on SHH (Hsa) | implicated via orthology, IEA based on SHH (Hsa)
- shhb (sonic hedgehog signaling molecule b): marker via orthology, IEA based on SHH (Hsa); IEA based on Shh (Rno) | implicated via orthology, IEA based on SHH (Hsa)
- si:zfos-411a11.2 (si:zfos-411a11.2): implicated via orthology, IEA based on CYP2C19 (Hsa)
- slc11a2 (solute carrier family 11 member 2): implicated via orthology, IEA based on SLC11A1 (Hsa)
- slc6a14 (solute carrier family 6 member 14): implicated via orthology, IEA based on SLC6A14 (Hsa)
- slc9a3.1 (solute carrier family 9 member A3, tandem duplicate 1): implicated via orthology, IEA based on SLC9A3 (Hsa)
- slc9a3.2 (solute carrier family 9 member A3, tandem duplicate 2): implicated via orthology, IEA based on SLC9A3 (Hsa)
- slco1d1 (solute carrier organic anion transporter family, member 1D1): marker via orthology, IEA based on SLCO1B3 (Hsa)
- slco1e1 (solute carrier organic anion transporter family, member 1E1): marker via orthology, IEA based on SLCO1B3 (Hsa)
- slco1f1 (solute carrier organic anion transporter family, member 1F1): marker via orthology, IEA based on SLCO1B3 (Hsa)
- slco1f2 (solute carrier organic anion transporter family, member 1F2): marker via orthology, IEA based on SLCO1B3 (Hsa)
- tfa (transferrin-a): implicated via orthology, IEA based on TF (Hsa)
- tgfb1a (transforming growth factor, beta 1a): marker via orthology, IEA based on Tgfb1 (Rno)
- vcam1a (vascular cell adhesion molecule 1a): implicated via orthology, IEA based on VCAM1 (Hsa)
- vcam1b (vascular cell adhesion molecule 1b): implicated via orthology, IEA based on VCAM1 (Hsa)
- vwf (von Willebrand factor): marker via orthology, IEA based on Vwf (Rno)
- xbp1 (X-box binding protein 1): marker via orthology, IEA based on Xbp1 (Rno)
